pronephric glomerulus development
Danio rerio, FishEnrichr library Phenotype GeneRIF Predicted zscore

Set type: genes predicted for the term from their co-expression with genes already linked to it

Genes (82):
- akap12b (A-kinase anchoring protein 12b)
- amotl2a (angiomotin like 2a)
- apela (apelin receptor early endogenous ligand)
- arf1 (ARF GTPase 1)
- asb11 (ankyrin repeat and SOCS box containing 11)
- bmp2b (bone morphogenetic protein 2b)
- bms1 (BMS1 ribosome biogenesis factor)
- brd2a (bromodomain containing 2a)
- ccnd1 (cyclin D1)
- cdc25b (cell division cycle 25B)
- cdc6 (cell division cycle 6 homolog (S. cerevisiae))
- cdt1 (chromatin licensing and DNA replication factor 1)
- cnot8 (CCR4-NOT transcription complex, subunit 8)
- crabp2b (cellular retinoic acid binding protein 2, b)
- ctcf (CCCTC-binding factor (zinc finger protein))
- ctnna1 (catenin alpha 1)
- cxcl18b (chemokine (C-X-C motif) ligand 18b)
- cxcr4a (C-X-C motif chemokine receptor 4a)
- cyp26a1 (cytochrome P450 family 26 subfamily A member 1)
- ddx27 (DEAD-box helicase 27)
- ddx39ab (DExD-box helicase 39Ab)
- dkc1 (dyskerin pseudouridine synthase 1)
- dvl2 (dishevelled segment polarity protein 2)
- elavl1a (ELAV like RNA binding protein 1a)
- esco2 (establishment of sister chromatid cohesion N-acetyltransferase 2)
- etv4 (ETS variant transcription factor 4)
- ezh2 (enhancer of zeste 2 polycomb repressive complex 2 subunit)
- fbl (fibrillarin rRNA 2'-O-methyltransferase)
- foxc1b (forkhead box C1b)
- foxi1 (forkhead box i1)
- fzd7b (frizzled class receptor 7b)
- gata5 (GATA binding protein 5)
- gdf3 (growth differentiation factor 3)
- gna13b (G protein subunit alpha 13b)
- gpc4 (glypican 4)
- gspt1l (G1 to S phase transition 1, like)
- hcfc1a (host cell factor C1a)
- hdac1 (histone deacetylase 1)
- her1 (hairy-related 1)
- her7 (hairy and enhancer of split related-7)
- id1 (inhibitor of DNA binding 1, HLH protein)
- itga5 (integrin subunit alpha 5)
- jdp2b (Jun dimerization protein 2b)
- kri1 (KRI1 homolog)
- mapk14a (mitogen-activated protein kinase 14a)
- mych (myelocytomatosis oncogene homolog)
- ncaph (non-SMC condensin I complex, subunit H)
- nipblb (NIPBL cohesin loading factor b)
- nucleolin (nucleolin multifunctional protein)
- pard6gb (par-6 family cell polarity regulator gamma b)
- pnn (pinin, desmosome associated protein)
- pou5f3 (POU domain, class 5, transcription factor 3)
- prim1 (DNA primase subunit 1)
- rbmx (RNA binding motif protein X-linked)
- ror2 (receptor tyrosine kinase-like orphan receptor 2)
- ruvbl2 (RuvB-like AAA ATPase 2)
- sae1 (SUMO1 activating enzyme subunit 1)
- sall4 (spalt-like transcription factor 4)
- sfrp1a (secreted frizzled-related protein 1a)
- slc43a1a (solute carrier family 43 member 1a)
- smad5 (SMAD family member 5)
- smarca4a (SWI/SNF related BAF chromatin remodeling complex subunit ATPase 4a)
- smo (smoothened, frizzled class receptor)
- snai1a (snail family zinc finger 1a)
- snu13b (SNU13 homolog, small nuclear ribonucleoprotein b (U4/U6.U5))
- snw1 (SNW domain containing 1)
- sox3 (SRY-box transcription factor 3)
- sp1 (sp1 transcription factor)
- spry4 (sprouty homolog 4 (Drosophila))
- ssrp1a (structure specific recognition protein 1a)
- stm (starmaker)
- tbx16 (T-box transcription factor 16)
- tbxta (T-box transcription factor Ta)
- tdgf1 (teratocarcinoma-derived growth factor 1)
- ttk (ttk protein kinase)
- vangl2 (VANGL planar cell polarity protein 2)
- vgll4l (vestigial like 4 like)
- vox (ventral homeobox)
- vrtn (vertebrae development associated)
- wls (Wnt ligand secretion mediator)
- yap1 (Yes1 associated transcriptional regulator)
- ybx1 (Y box binding protein 1)
